Organism: Drosophila melanogaster
Source: Alliance of Genome Resources curated wild-type expression

Genes expressed here (2):
- Gs2 (Glutamine synthetase 2): (pupal stage, immunohistochemistry) PMID:27551055
- kon (kon-tiki): (pupal stage, immunohistochemistry) PMID:27551055

Structure: precursor of adult central brain neuropil glia
Precursor of neuropil associated glia of the adult central brain. It arises from a type II neuroblast in the central brain during larval development. Different neuroblasts generally contribute to glia of different adult brain regions. These precursors clonally expand during metamorphosis, spread out across the neuropil surfaces and mature into adult glia.
Identifier: FBbt:00047884
Synonyms: sNPG precursor of central brain
Parent terms: is a anterior ectoderm derivative; is a somatic cell; part of brain
